Gap junction gamma-3 protein (Cx30.2)
Therapeutic Target Database, literature-reported target

Gene: GJC3
Synonyms: Gap junction epsilon-1 protein; GJE1; Cx31.3; Connexin-31.3; Connexin-30.2
Class: Gap junction-forming connexin
Function: One gap junction consists of a cluster of closely packed pairs of transmembrane channels, the connexons, through which materials of low MW diffuse from one cell to a neighboring cell.

Drugs by highest clinical status
Investigative: octanol (inhibitor)
